mitogen-activated protein kinase kinase kinase binding (GO:0031435)
Mus musculus, miEAA, GO Annotations indirect mature

microRNAs (58):
mmu-miR-149-5p mmu-miR-136-5p mmu-miR-150-5p mmu-miR-24-3p mmu-miR-15a-5p mmu-miR-1a-3p mmu-miR-1199-5p mmu-miR-181a-5p mmu-miR-1224-5p mmu-miR-297a-5p mmu-miR-693-3p mmu-miR-5135 mmu-miR-292a-5p mmu-miR-758-3p mmu-miR-466n-3p mmu-miR-466f-3p mmu-miR-211-5p mmu-miR-29a-3p mmu-miR-190a-5p mmu-miR-425-5p mmu-miR-155-5p mmu-miR-340-5p mmu-miR-297b-3p mmu-miR-466e-3p mmu-miR-1197-3p
mmu-miR-29c-3p mmu-miR-133a-3p mmu-miR-301b-3p mmu-miR-362-3p mmu-miR-344f-3p mmu-miR-17-5p mmu-miR-5127 mmu-miR-467g mmu-miR-465c-5p mmu-miR-125b-5p mmu-miR-409-3p mmu-miR-324-3p mmu-miR-124-3p mmu-miR-465b-5p mmu-miR-669m-3p mmu-miR-329-3p mmu-miR-465a-5p mmu-miR-378a-3p mmu-miR-290a-5p mmu-miR-29b-3p mmu-miR-330-5p mmu-miR-466a-3p mmu-miR-26a-5p mmu-miR-196b-5p mmu-miR-9-5p
mmu-miR-466i-3p mmu-miR-338-5p mmu-miR-466d-3p mmu-miR-3473c mmu-miR-196a-5p mmu-miR-574-3p mmu-miR-467f mmu-miR-590-3p
